Cerebral palsy
Homo sapiens, Human Phenotype Ontology gene annotations

Cerebral palsy describes a group of permanent disorders of the development of movement and posture, causing activity limitation, that are attributed to nonprogressive disturbances that occurred in the developing fetal or infant brain. The motor disorders of cerebral palsy are often accompanied by disturbances of sensation, perception, cognition, communication, and behavior, by epilepsy, and by secondary musculoskeletal problems.

Identifier: HP:0100021
Synonyms: Cerebral paralysis; CP
Parent terms: is a Abnormal central motor function; is a Abnormality of movement
Child terms with annotated genes: Spastic tetraplegia (127); Spastic hemiparesis (4); Athetoid cerebral palsy (3)

Genes with this phenotype in their diseases (72):
- AHDC1 (AT-hook DNA binding motif containing 1): AHDC1-related intellectual disability - obstructive sleep apnea - mild dysmorphism syndrome (OMIM:615829, 1/65)
- AP4M1 (adaptor related protein complex 4 subunit mu 1): hereditary spastic paraplegia 50 (OMIM:612936, 5/5)
- AP4S1 (adaptor related protein complex 4 subunit sigma 1): hereditary spastic paraplegia 52 (OMIM:614067)
- ATP5F1A (ATP synthase F1 subunit alpha): mitochondrial complex V (ATP synthase) deficiency, nuclear type 4A (OMIM:620358, 1/3)
- ATP8A2 (ATPase phospholipid transporting 8A2): Dysequilibrium syndrome (ORPHA:1766, frequent)
- AUTS2 (activator of transcription and developmental regulator AUTS2): autism spectrum disorder due to AUTS2 deficiency (OMIM:615834, 9/21); Autism spectrum disorder due to AUTS2 deficiency (ORPHA:352490, occasional)
- CA8 (carbonic anhydrase 8 (inactive)): Dysequilibrium syndrome (ORPHA:1766, frequent)
- CACNA1D (calcium voltage-gated channel subunit alpha1 D): aldosterone-producing adenoma with seizures and neurological abnormalities (OMIM:615474, 2/2); Primary hyperaldosteronism-seizures-neurological abnormalities syndrome (ORPHA:369929, very frequent)
- CCT3 (chaperonin containing TCP1 subunit 3): neurodevelopmental disorder with speech or visual impairment and brain hypomyelination (OMIM:621034, 1/1)
- CD109 (CD109 molecule): Fetal and neonatal alloimmune thrombocytopenia (ORPHA:853, very rare)
- CHD8 (chromodomain helicase DNA binding protein 8): intellectual developmental disorder with autism and macrocephaly (OMIM:615032, 1/16)
- CIC (capicua transcriptional repressor): intellectual developmental disorder, autosomal dominant 45 (OMIM:617600, 1/5)
- CNTNAP2 (contactin associated protein 2): CNTNAP2-related developmental and epileptic encephalopathy (ORPHA:163681, occasional)
- COL4A2 (collagen type IV alpha 2 chain): autosomal recessive brain small vessel disease 2B (OMIM:621414, 2/2)
- CPLX1 (complexin 1): developmental and epileptic encephalopathy, 63 (OMIM:617976, 1/3)
- CPSF3 (cleavage and polyadenylation specific factor 3): neurodevelopmental disorder with microcephaly, hypotonia, nystagmus, and seizures (OMIM:619876, 3/8)
- DCC (DCC netrin 1 receptor): Familial congenital mirror movements (ORPHA:238722, very rare)
- DCX (doublecortin): Lissencephaly type 1 due to doublecortin gene mutation (ORPHA:2148, frequent)
- DNAL4 (dynein axonemal light chain 4): Familial congenital mirror movements (ORPHA:238722, very rare)
- DNASE1L3 (deoxyribonuclease 1L3): Hypocomplementemic urticarial vasculitis (ORPHA:36412, occasional)
- DPH5 (diphthamide biosynthesis 5): neurodevelopmental disorder with short stature, prominent forehead, and feeding difficulties (OMIM:620070, 2/5)
- DTYMK (deoxythymidylate kinase): neurodegeneration, childhood-onset, with progressive microcephaly (OMIM:619847, 1/2)
- FBXW11 (F-box and WD repeat domain containing 11): neurodevelopmental, jaw, eye, and digital syndrome (OMIM:618914, 1/7)
- FEM1B (fem-1 homolog B): neurodevelopmental disorder with behavioral, ear, and skeletal abnormalities (OMIM:621263, 1/1)
- FILIP1 (filamin A interacting protein 1): neuromuscular disorder, congenital, with dysmorphic facies (OMIM:620775, 1/10)
- GABRA1 (gamma-aminobutyric acid type A receptor subunit alpha1): developmental and epileptic encephalopathy, 19 (OMIM:615744, 1/1)
- GABRA2 (gamma-aminobutyric acid type A receptor subunit alpha2): developmental and epileptic encephalopathy, 78 (OMIM:618557)
- GNB1 (G protein subunit beta 1): intellectual developmental disorder, autosomal dominant 42 (OMIM:616973, 1/13)
- GP1BA (glycoprotein Ib platelet subunit alpha): Fetal and neonatal alloimmune thrombocytopenia (ORPHA:853, very rare)
- GP1BB (glycoprotein Ib platelet subunit beta): Fetal and neonatal alloimmune thrombocytopenia (ORPHA:853, very rare)
- GTF3C3 (general transcription factor IIIC subunit 3): neurodevelopmental disorder with dysmorphic facies, brain anomalies, and seizures (OMIM:621201, 1/1)
- H4C5 (H4 clustered histone 5): Tessadori-Van Haaften neurodevelopmental syndrome 3 (OMIM:619950, 1/17)
- HIVEP2 (HIVEP zinc finger 2): intellectual developmental disorder, autosomal dominant 43 (OMIM:616977, 1/6)
- HPGD (15-hydroxyprostaglandin dehydrogenase): Pachydermoperiostosis (ORPHA:2796, occasional)
- IDH1 (isocitrate dehydrogenase (NADP(+)) 1): Maffucci syndrome (ORPHA:163634, occasional)
- IDH2 (isocitrate dehydrogenase (NADP(+)) 2): Maffucci syndrome (ORPHA:163634, occasional)
- IDUA (alpha-L-iduronidase): Scheie syndrome (ORPHA:93474, very frequent); Hurler syndrome (ORPHA:93473, very frequent)
- IREB2 (iron responsive element binding protein 2): neurodegeneration, early-onset, with choreoathetoid movements and microcytic anemia (OMIM:618451, 1/1)
- ITGA2 (integrin subunit alpha 2): Fetal and neonatal alloimmune thrombocytopenia (ORPHA:853, very rare)
- ITGA2B (integrin subunit alpha 2b): Fetal and neonatal alloimmune thrombocytopenia (ORPHA:853, very rare)
- ITGB3 (integrin subunit beta 3): Fetal and neonatal alloimmune thrombocytopenia (ORPHA:853, very rare)
- ITPR1 (inositol 1,4,5-trisphosphate receptor type 1): spinocerebellar ataxia type 29 (OMIM:117360, 4/48)
- KANK1 (KN motif and ankyrin repeat domains 1): cerebral palsy, spastic quadriplegic, 2 (OMIM:612900)
- LRRC7 (leucine rich repeat containing 7): autosomal dominant intellectual developmental disorder 77 (OMIM:621415, 2/2)
- MCCC2 (methylcrotonyl-CoA carboxylase subunit 2): 3-methylcrotonyl-CoA carboxylase 2 deficiency (OMIM:210210, 1/5)
- MED23 (mediator complex subunit 23): intellectual developmental disorder, autosomal recessive 18, with or without epilepsy (OMIM:614249, 1/3)
- MSL2 (MSL complex subunit 2): Karayol-Borroto-Haghshenas neurodevelopmental syndrome (OMIM:620985, 1/1)
- NRCAM (neuronal cell adhesion molecule): neurodevelopmental disorder with neuromuscular and skeletal abnormalities (OMIM:619833, 3/10)
- NSRP1 (nuclear speckle splicing regulatory protein 1): neurodevelopmental disorder with spasticity, seizures, and brain abnormalities (OMIM:620001, 2/6)
- NTN1 (netrin 1): Familial congenital mirror movements (ORPHA:238722, very rare)
- OTUD6B (OTU deubiquitinase 6B): Early-onset seizures-distal limb anomalies-facial dysmorphism-global developmental delay syndrome (ORPHA:505237, very rare)
- PCBD1 (pterin-4 alpha-carbinolamine dehydratase 1): Pterin-4 alpha-carbinolamine dehydratase deficiency (ORPHA:1578, very rare)
- PDHA1 (pyruvate dehydrogenase E1 subunit alpha 1): pyruvate dehydrogenase E1-alpha deficiency (OMIM:312170, 1/1)
- PNP (purine nucleoside phosphorylase): Purine nucleoside phosphorylase deficiency (ORPHA:760, occasional)
- PROC (protein C, inactivator of coagulation factors Va and VIIIa): thrombophilia due to protein C deficiency, autosomal recessive (OMIM:612304)
- RAD51 (RAD51 recombinase): Familial congenital mirror movements (ORPHA:238722, very rare)
- RNF125 (ring finger protein 125): Tenorio syndrome (OMIM:616260, 1/6)
- RNU4-2 (RNA, U4 small nuclear 2): neurodevelopmental disorder with hypotonia, brain anomalies, distinctive facies, and absent language (OMIM:620851, 9/50)
- SCN4A (sodium voltage-gated channel alpha subunit 4): Hyperkalemic periodic paralysis (ORPHA:682, very frequent)
- SLC32A1 (solute carrier family 32 member 1): developmental and epileptic encephalopathy 114 (OMIM:620774, 1/4)
- SLC5A6 (solute carrier family 5 member 6): neurodegeneration, infantile-onset, biotin-responsive (OMIM:618973, 1/1)
- SLC6A3 (solute carrier family 6 member 3): Infantile dystonia-parkinsonism (ORPHA:238455, frequent)
- SLCO2A1 (solute carrier organic anion transporter family member 2A1): Pachydermoperiostosis (ORPHA:2796, occasional)
- SLITRK2 (SLIT and NTRK like family member 2): intellectual developmental disorder, X-linked 111 (OMIM:301107, 1/8)
- SMARCB1 (SWI/SNF related BAF chromatin remodeling complex subunit B1): Atypical teratoid rhabdoid tumor (ORPHA:99966, occasional)
- SPR (sepiapterin reductase): Dopa-responsive dystonia due to sepiapterin reductase deficiency (ORPHA:70594, occasional)
- SPTBN1 (spectrin beta, non-erythrocytic 1): developmental delay, impaired speech, and behavioral abnormalities (OMIM:619475, 1/29)
- TUBB2B (tubulin beta 2B class IIb): Dysequilibrium syndrome (ORPHA:1766, frequent)
- UGGT1 (UDP-glucose glycoprotein glucosyltransferase 1): Congenital disorder of glycosylation, type IICC (OMIM:621381, 1/1)
- VLDLR (very low density lipoprotein receptor): Dysequilibrium syndrome (ORPHA:1766, frequent)
- WARS2 (tryptophanyl tRNA synthetase 2, mitochondrial): Infantile dystonia-parkinsonism (ORPHA:238455, frequent)
- WDR81 (WD repeat domain 81): Dysequilibrium syndrome (ORPHA:1766, frequent)

Genes in whose patients this phenotype was looked for and not seen (2):
- ITPR1 : spinocerebellar ataxia type 15/16 (OMIM:606658, 0/14); aniridia-cerebellar ataxia-intellectual disability syndrome (OMIM:206700, 0/16)
- SPOUT1 : neurodevelopmental disorder with poor growth, seizures, and brain abnormalities (OMIM:621154, 0/15)

Further genes annotated to more specific terms (122):
ADAR, ADD3, ADGRG1, AFG2B, ALDH3A2, ALS2, ANKLE2, AP4E1, APC2, ARSA, ARX, ASNS, ATP13A2, ATP6V0A1, AUH, BCL11B, CACNA1E, CAMK2B, CDC40, CLIC2, CLN8, COASY, COG2, COLGALT1, CRNKL1,
CSF1R, CTNNA2, CYB5A, CYB5R3, DEGS1, DENND5A, DYNC1H1, ELOVL4, EPG5, EXOC2, FDXR, FUCA1, GLB1, GLYCTK, GOT2, GRIA4, GRIN1, GSX2, HMGCL, HSD17B10, IBA57, IFIH1, KARS1, KCNC2, KIF2A,
KIF5C, LIAS, LSM11, MCCC1, MCOLN1, MECP2, MINPP1, MOCS1, MOCS2, MRPS22, MTFMT, NALCN, NAXD, NDE1, NDUFAF4, NDUFAF5, NFU1, OSTM1, PCDH12, PDHX, PET100, PHGDH, PI4KA, PIGA, PLA2G6,
PPFIBP1, PPIL1, PRDM13, PRDM8, PRNP, PSMC1, RAB18, RANBP2, RBM10, RNASEH2A, RNASEH2B, RNASEH2C, RNU7-1, RPS6KC1, SAMHD1, SCN2A, SCN3A, SDHAF1, SEC31A, SEPSECS, SHMT2, SHQ1, SIX6, SLC16A2, SLC19A3,
SLC1A4, SOX10, SOX2, SPOUT1, SPTAN1, SRPX2, STXBP1, SYNJ1, SYT1, TANGO2, TBC1D20, TBCE, TMX2, TREX1, TUBA1A, TUBB3, TUBG1, UNC13A, VPS53, WDR45B, WDR73, YIF1B
